Disease: nuclear type mitochondrial complex I deficiency 26
Species: Xenopus laevis
Database: Alliance of Genome Resources disease annotations
Description: A nuclear type mitochondrial complex I deficiency that has material basis in homozygous or compound heterozygous mutation in the NDUFA9 gene on chromosome 12p13.32.
Identifier: DOID:0112086
Synonyms: MC1DN26
Parent terms: is a autosomal recessive disease; is a nuclear type mitochondrial complex I deficiency
Evidence codes: IEA electronic annotation

Associated genes (1):
- ndufa9.L (NADH:ubiquinone oxidoreductase subunit A9 L homeolog): implicated via orthology, IEA based on NDUFA9 (Hsa)
